Organism: Drosophila melanogaster
Source: Gene Ontology annotations
Aspect: biological process
Evidence codes: IBA biological aspect of ancestor; IDA direct assay; IEA electronic annotation; IMP mutant phenotype

Genes annotated directly (4):
- IKKepsilon (I-kappaB kinase epsilon): involved in, IBA
- Mmp2 (Matrix metalloproteinase 2): involved in, IDA PMID:22496930
- mtd (mustard): involved in, IMP PMID:22427641
- Sting (sting): involved in, IEA

Shown not to apply (1):
- wek (weckle): involved in, IMP PMID:16782008

Further genes annotated to more specific terms (28):
- Toll-7 (Toll-7)
- bsk (basket)
- Diap2 (Death-associated inhibitor of apoptosis 2)
- Tak1 (TGF-beta activated kinase 1)
- key (kenny)
- PGRP-LE (Peptidoglycan recognition protein LE)
- Tab2 (TAK1-associated binding protein 2)
- PGRP-LC (Peptidoglycan recognition protein LC)
- ECSIT (ECSIT)
- GNBP1 (Gram-negative bacteria binding protein 1)
- Dredd (Death related ced-3/Nedd2-like caspase)
- IKKbeta (I-kappaB kinase beta)
- hep (hemipterous)
- eff (effete)
- mir-308 (mir-308 stem loop)
- Jra (Jun-related antigen)
- kay (kayak)
- cGlr2 (cGAS-like receptor 2)
- Uev1A (Ubiquitin-conjugating enzyme variant 1A)
- foxo (forkhead box, sub-group O)
- Rel (Relish)
- Fadd (Fas-associated death domain)
- cGlr1 (cGAS-like receptor 1)
- GNBP3 (Gram-negative bacteria binding protein 3)
- Myd88 (Myd88)
- GNBP2 (Gram-negative bacteria binding protein 2)
- imd (immune deficiency)
- ben (bendless)

GO term: activation of innate immune response
Any process that initiates an innate immune response. Innate immune responses are defense responses mediated by germline encoded components that directly recognize components of potential pathogens. Examples of this process include activation of the hypersensitive response of Arabidopsis thaliana and activation of any NOD or TLR signaling pathway in vertebrate species.
Identifier: GO:0002218
Parent terms: is a activation of immune response; is a positive regulation of innate immune response
Child terms with annotated genes: innate immune response-activating signaling pathway (30)
